Organism: Homo sapiens
Source: Harmonizome dataset CCLE Cell Line Gene Mutation Profiles
Set type: cell line
Association: gene-cell line associations by mutation of gene in cell line
Measurement: gene mutation by hybrid capture sequencing

Genes (131):
NCOA3, CSNK2A1, FURIN, KALRN, ACKR3, CNTRL, NRBP1, PLCB2, VEGFC, OBSCN, CHD1, LRRC7, ZNF217, GRIA3, NF1, STK31, SIK3, TOPBP1, NPR1, RPS6KA5, NOS3, UNC13C, AKAP12, FBXW7, RB1,
NEK10, UBR5, CDC73, MAML3, MTOR, PGR, FLI1, MAP3K14, ABL2, RECQL4, CLPTM1, PIP5K1A, ATP11A, ADAM17, ADAM28, PLAT, PAX7, TPM4, TRPM7, LGR5, EP300, PAX3, TNNI3K, TIAM1, TRIM42,
TP63, NR1H2, IL1R2, MYH1, NCAM1, MAP3K7, SIRAL2, CLTCL1, GUCY2F, TRIO, EPHA6, ALPK2, NOS2, ILK, PHIP, STK39, EIF3A, RARB, EEF2K, MYLK, MYO18B, SRF, ATP10A, SEPTIN9, ADGRG4,
MLLT3, DDX1, ITGB1, CARS1, ARHGEF10, CARD10, PDGFRA, LRP1B, LIMK2, IL21R, INHBA, IGF1R, GUCY2C, DNAH8, TFEB, PTPRU, KTN1, ABCA3, NFATC1, RANBP9, CYP27B1, SCD5, INSRR, CACNB2, ATRX,
NBN, PAPPA, PIK3C2G, DBN1, ACVR2B, MAP3K1, GRIN2B, EGFR, FCRL4, PRRX1, TTL, TP53, ADAM29, NOTCH2, TSC2, PDCD11, SS18, KLK7, NUP210, HIF1A, PRKDC, TLN1, NAV3, WIF1, DYRK2,
PIK3C2B, PTCH1, OR4E2, TTN, ATF2, HNF1A

Set: NCIH446
disease: carcinoma; small cell lung cancer (lung primary) (Cell Line Ontology, CLO_0008088)
